GO term: dicarboxylic acid transmembrane transporter activity
Species: Danio rerio
Database: Gene Ontology annotations
Description: Enables the transfer of dicarboxylic acids from one side of a membrane to the other. A dicarboxylic acid is an organic acid with two COOH groups.
Identifier: GO:0005310
Parent terms: is a carboxylic acid transmembrane transporter activity
Child terms with annotated genes: glutamate-gated receptor activity (27); L-glutamate transmembrane transporter activity (9); methotrexate transmembrane transporter activity (1); C4-dicarboxylate transmembrane transporter activity (6); sodium:dicarboxylate symporter activity (3); oxalate transmembrane transporter activity (7)
Aspect: molecular function
Evidence codes: IEA electronic annotation

Genes annotated directly (1):
- slc25a10a (solute carrier family 25 member 10a): enables, IEA

Further genes annotated to more specific terms (47):
- grin1a (glutamate ionotropic receptor NMDA type subunit 1a)
- grik3 (glutamate ionotropic receptor kainate type subunit 3)
- gria3b (glutamate ionotropic receptor AMPA type subunit 3b)
- grin2ab (glutamate ionotropic receptor NMDA type subunit 2A b)
- grik5 (glutamate ionotropic receptor kainate type subunit 5)
- slc26a6.2 (solute carrier family 26 member 6, tandem duplicate 2)
- slc13a5a (solute carrier family 13 member 5a)
- gria2a (glutamate ionotropic receptor AMPA type subunit 2a)
- grin2ca (glutamate receptor, ionotropic, N-methyl D-aspartate 2Ca)
- slc25a22b (solute carrier family 25 member 22b)
- grin3bb (glutamate ionotropic receptor NMDA type subunit 3B b)
- grin2bb (glutamate ionotropic receptor NMDA type subunit 2B b)
- grin3a (glutamate ionotropic receptor NMDA type subunit 3A)
- grin2da (glutamate ionotropic receptor NMDA type subunit 2D a)
- slc17a7b (solute carrier family 17 member 7b)
- grid2 (glutamate ionotropic receptor delta type subunit 2)
- slc25a1b (slc25a1 solute carrier family 25 member 1b)
- slc26a10 (solute carrier family 26 member 10)
- slc26a6l2 (solute carrier family 26 member 6, like 2)
- slc25a22a (solute carrier family 25 member 22a)
- grik2 (glutamate ionotropic receptor kainate type subunit 2)
- grin2ba (glutamate ionotropic receptor NMDA type subunit 2B a)
- slc7a11 (solute carrier family 7 member 11)
- grin1b (glutamate ionotropic receptor NMDA type subunit 1b)
- slc25a1a (solute carrier family 25 member 1a)
- grid1a (glutamate ionotropic receptor delta type subunit 1a)
- slc26a1 (solute carrier family 26 member 1)
- grin2cb (glutamate ionotropic receptor NMDA type subunit 2C b)
- slc17a6b (solute carrier family 17 member 6b)
- grid1b (glutamate ionotropic receptor delta type subunit 1b)
- grik6 (glutamate receptor, ionotropic, kainate 6)
- grik1b (glutamate ionotropic receptor kainate type subunit 1b)
- slc1a2b (solute carrier family 1 member 2b)
- slc26a4 (solute carrier family 26 member 4)
- slc1a6 (solute carrier family 1 member 6)
- grin3ba (glutamate ionotropic receptor NMDA type subunit 3B a)
- grin2db (glutamate ionotropic receptor NMDA type subunit 2D b)
- slc26a2 (solute carrier family 26 member 2)
- slc46a1 (solute carrier family 46 member 1)
- slc26a5 (solute carrier family 26 member 5)
- grik1a (glutamate ionotropic receptor kainate type subunit 1a)
- si:ch211-251b21.1 (si:ch211-251b21.1)
- si:ch211-264f5.8 (si:ch211-264f5.8)
- grin2aa (glutamate ionotropic receptor NMDA type subunit 2A a)
- slc17a6a (solute carrier family 17 member 6a)
- grik4 (glutamate ionotropic receptor kainate type subunit 4)
- slc17a8 (solute carrier family 17 member 8)
